PMC6503873-aging-11-101904-s002.xlsx-Y Vs O CON-Common Down-regulated
Homo sapiens, Enrichr library Rummagene signatures

Study: PMC6503873
Set type: gene sets mined from supplementary tables of open-access papers
Resource: https://rummagene.com/

Labelled down (45):
- ACVR2B (activin A receptor type 2B)
- ANGPT1 (angiopoietin 1)
- AQP4 (aquaporin 4)
- CDCA7L (cell division cycle associated 7 like)
- CIART (circadian associated repressor of transcription)
- CPEB3 (cytoplasmic polyadenylation element binding protein 3)
- CTAGE1 (cutaneous T cell lymphoma-associated antigen 1)
- CTAGE15 (CTAGE family member 15)
- CTAGE4 (CTAGE family member 4)
- CTAGE6 (CTAGE family member 6)
- CTAGE8 (CTAGE family member 8)
- CTAGE9 (CTAGE family member 9)
- DBP (D-box binding PAR bZIP transcription factor)
- DUSP7 (dual specificity phosphatase 7)
- FAM78A (family with sequence similarity 78 member A)
- GAB1 (GRB2 associated binding protein 1)
- GADD45G (growth arrest and DNA damage inducible gamma)
- HLF (HLF transcription factor, PAR bZIP family member)
- ITGB6 (integrin subunit beta 6)
- LGALSL (galectin like)
- MIA2 (MIA SH3 domain ER export factor 2)
- MID1IP1 (MID1 interacting protein 1)
- MOB3B (MOB kinase activator 3B)
- MPP7 (MAGUK p55 scaffold protein 7)
- MSTN (myostatin)
- NFKBIA (NFKB inhibitor alpha)
- NPHP1 (nephrocystin 1)
- NR1D2 (nuclear receptor subfamily 1 group D member 2)
- NR3C2 (nuclear receptor subfamily 3 group C member 2)
- PDP1 (pyruvate dehydrogenase phosphatase catalytic subunit 1)
- PER1 (period circadian regulator 1)
- PER3 (period circadian regulator 3)
- PITX3 (paired like homeodomain 3)
- PLCL2 (phospholipase C like 2)
- RASL12 (RAS like family 12)
- SGPL1 (sphingosine-1-phosphate lyase 1)
- SKIL (SKI like proto-oncogene)
- SLC12A2 (solute carrier family 12 member 2)
- TEF (TEF transcription factor, PAR bZIP family member)
- TENT5C (terminal nucleotidyltransferase 5C)
- TESK2 (testis associated actin remodelling kinase 2)
- TOB2 (transducer of ERBB2, 2)
- TRIB1 (tribbles pseudokinase 1)
- UBALD2 (UBA like domain containing 2)
- VSIG10 (V-set and immunoglobulin domain containing 10)
